Organism: Caenorhabditis elegans
Source: GTRD 18.06
Method: at least one ChIP-seq meta-cluster of the factor in the promoter, -1000 to +100 bp from the transcription start site

Bound genes (51):
- atad-3 (ATPase family AAA domain-containing protein 3)
- C51F7.3 (ncRNA)
- C51F7.4 (ncRNA)
- cct-8 (CCT-theta;T-complex protein 1 subunit theta)
- cyc-2.1 (Cytochrome c 2.1)
- drr-2 (RRM domain-containing protein)
- emb-1 (Anaphase-promoting complex subunit emb-1)
- F44E5.4 (Heat shock protein 70)
- F44E5.5 (Heat shock protein 70)
- hsf-2 (pseudo)
- hsp-60 (Chaperonin homolog Hsp-60, mitochondrial;Heat shock protein 60)
- K01G5.10 (Haloacid dehalogenase-like hydrolase domain-containing protein 3)
- K10D2.5 (uncharacterized protein)
- K11H12.12 (ncRNA)
- K11H12.13 (ncRNA)
- K11H12.8 (Growth hormone-inducible transmembrane protein;Ilv operon leader peptide;uncharacterized protein)
- K12H4.5 (uncharacterized protein)
- kin-35 (Protein kinase domain-containing protein)
- larp-1 (La-related protein 1)
- M04F3.2 (pseudo)
- mog-4 (putative pre-mRNA-splicing factor ATP-dependent RNA helicase mog-4)
- mtcu-2 (Protein MTO1 homolog, mitochondrial)
- nrde-2 (Nuclear exosome regulator NRDE2)
- pck-2 (Phosphoenolpyruvate carboxykinase)
- pqbp-1.2 (pseudo)
- prp-19 (Pre-mRNA-processing factor 19)
- rpl-15 (Large ribosomal subunit protein eL15)
- rpl-18A (Large ribosomal subunit protein eL20)
- rpl-35 (Large ribosomal subunit protein uL29)
- rps-24 (Small ribosomal subunit protein eS24)
- sec-61.B (Protein transport protein Sec61 subunit beta)
- set-16 (PHD-type domain-containing protein)
- spcs-3 (Signal peptidase complex subunit 3)
- T03F7.14 (ncRNA)
- T03F7.8 (ncRNA)
- T19B4.8 (ncRNA)
- T19B4.9 (ncRNA)
- tasp-1 (TASPase homolog)
- trap-3 (Translocon-associated protein subunit gamma)
- W03C9.9 (ncRNA)
- W09D10.5 (N-acetylgalactosaminide beta-1,3-galactosyltransferase)
- wip-1 (WH2 domain-containing protein)
- Y17G9B.5 (Evolutionarily conserved signaling intermediate in Toll pathway, mitochondrial)
- Y22D7AL.10 (10 kDa heat shock protein, mitochondrial)
- Y32G9A.13 (pseudo)
- Y32G9A.2 (CaMKII_AD domain-containing protein;Peptidase S41;Reverse transcriptase domain-containing protein)
- Y38F2AR.16 (ncRNA)
- Y39B6A.43 (DUF4124 domain-containing protein;Ricin B-type lectin domain-containing protein)
- Y55F3AR.2 (Thioredoxin domain-containing protein)
- ZK994.7 (ncRNA)
- ZK994.t2 (tRNA-Lys)

Factor: athp-1 (PHD-type domain-containing protein)
